Organism: Caenorhabditis elegans
Source: Gene Ontology annotations
Aspect: biological process
Evidence codes: IMP mutant phenotype

Genes annotated directly (2):
- flp-13 (SPSAVPLIRF-amide): involved in, IMP PMID:28094002
- dmsr-1 (G-protein coupled receptor dmsr-1): involved in, IMP PMID:28094002

GO term: regulation of circadian sleep/wake cycle, sleep
Any process that modulates the frequency, rate or extent of sleep; a readily reversible state of reduced awareness and metabolic activity that occurs periodically in many animals.
Identifier: GO:0045187
Synonyms: regulation of sleep
Parent terms: is a regulation of circadian sleep/wake cycle
Regulates: regulates circadian sleep/wake cycle, sleep
